# ABC transporter A, ABCA

Organism: Homo sapiens
Source: Harmonizome dataset InterPro Predicted Protein Domain Annotations
Set type: protein domain
Association: protein-protein domain associations by sequence similarity to domain signatures
Measurement: association by computational motif search

Genes (12):
ABCA1, ABCA10, ABCA12, ABCA13, ABCA2, ABCA3, ABCA4, ABCA5, ABCA6, ABCA7, ABCA8, ABCA9

Link: https://www.ebi.ac.uk/interpro/entry/IPR026082
